Organism: Sus scrofa
Source: Gene Ontology annotations
Aspect: biological process
Evidence codes: IBA biological aspect of ancestor; IEA electronic annotation

Genes annotated directly (2):
- DLG1 (discs large MAGUK scaffold protein 1): involved in, IBA
- NLGN1 (neuroligin 1): involved in, IEA

Further genes annotated to more specific terms (29):
KIF5B, C1QL3, ERBB2, CACNG7, CACNG8, KIFC2, KIF17, RAB8A, NETO1, NSG1, RAB4A, NETO2, NRXN3, CACNG5, KIF5C, RAB11A, LHFPL4, C1QL2, MKLN1, KIF3B, DLG2, ERBIN, CACNG4, LGI1, SCRIB,
GRIP2, ERBB4, CACNG2, CACNG3

GO term: receptor localization to synapse
Any process in which a receptor is transported to, and/or maintained at the synapse, the junction between a nerve fiber of one neuron and another neuron or muscle fiber or glial cell.
Identifier: GO:0097120
Synonyms: receptor localisation to synapse
Parent terms: is a localization
Child terms with annotated genes: neurotransmitter receptor transport postsynaptic membrane to endosome (2); neurotransmitter receptor transport to postsynaptic membrane (6); postsynaptic neurotransmitter receptor diffusion trapping (6); anterograde dendritic transport of neurotransmitter receptor complex (5); neurotransmitter receptor localization to postsynaptic specialization membrane (12); anterograde axonal transport of neurotransmitter receptor complex (1)
